GO term: UDP-galactose transmembrane transporter activity
Species: Schizosaccharomyces pombe
Database: Gene Ontology annotations
Description: Enables the transfer of a UDP-galactose from one side of a membrane to the other. UDP-galactose is a substance composed of galactose in glycosidic linkage with uridine diphosphate.
Identifier: GO:0005459
Parent terms: is a pyrimidine nucleotide-sugar transmembrane transporter activity
Aspect: molecular function
Evidence codes: IBA biological aspect of ancestor; IDA direct assay; IGI genetic interaction; IMP mutant phenotype; ISS sequence or structural similarity

Genes annotated directly (3):
- hut1 (UDP-galactose transporter HUT1): enables, IGI with SGD:S000006165 PMID:11284010; IBA
- gms2 (NST UDP-galactose transporter): enables, ISS
- gms1 (Golgi UDP-galactose transmembrane transporter Gms1): enables, IGI with UniProtKB:P78381 PMID:10371208; IMP (occurs in Golgi membrane) PMID:27587357; IDA PMID:9125114; IBA
